Organism: Homo sapiens
Source: ChEA3 tissue library, lymphatic
Content: genes co-expressed with the factor in samples of this tissue

Co-expressed genes (300):
EP300, KMT2A, SETD2, REL, NSD3, PRRC2C, SIPA1L1, HIVEP2, CREBBP, SCAF4, AC004824.1, AC004824.2, FAM193A, PRDM2, AC131263.1, PHACTR2P1, RUBCN, UGT8, USP24, RP11-712B9.6, USF3, NDE1, ARID5B, CD44, AP000936.1,
CNOT1, OTUD4, ZNF571, SETD5, CDK12, SESN3, ATXN7, CHD2, TNFAIP6, GATAD2B, CCR7, FARP2, RP11-386I23.1, ATXN2, NECTIN4-AS1, SLC12A6, KDM7A, KAT6A, BRD10, BACH1, PATL1, NIPBL, ZBTB21, C12orf42, AC010733.5,
ASH1L, SIMC1, BACH2, CTA-276O3.4, FOXP1, KIAA1328, ZNF506, SMAD3, RP11-274B21.1, CCNI, AC007347.1, OLA1P3, RP5-1000K24.2, CTD-2370N5.3, RP11-1113L8.6, PROSER3, AC005086.2, TNRC6B, RP11-603J24.9, FBXL20, PHF3, HIVEP1, AC073657.1, LHX4, WHAMM,
VPS53, TLK1, AKR1B10P2, ELK4, SP1, AL645728.1, ZNF562, ZCCHC2, AL691477.1, NFKB1, RPL21P123, POGZ, MED13, ZNF175, CLIP1, DYRK1A, SERTAD2, PIAS1, RP11-62J1.3, IL1B, RP11-188C12.2, TMEM131, KMT2E, ZNF609, MTRNR2L2,
AC107081.1, STC1, GID4, AGO2, TET2, PPTC7, RP3-453I5.2, UBR4, KMT2C, JARID2, SCGB3A2, RP13-130D24.1, HK2, PNPLA5, LRCH1, ZNF430, CCSER1, AL365202.1, LRRC18, MAP3K9, IGKV1-6, RGS17P1, ARRDC5, ATP6V0A2, RP5-1022E24.6,
TUT4, MTRNR2L6, COBLL1, RP11-266I3.1, PRDM4, RP11-201O14.2, PABPC1P1, RNF111, RP11-30L15.4, AL132640.1, CD55, RP11-253I19.4, ZCCHC7, PHLPP2, ATXN3, HEATR6, MTRNR2L10, YLPM1, AP1S3, RFX7, STPG1, PAPOLG, NYAP2, RP11-478C6.4, MARF1,
FAM117B, ZNF814, AC004953.1, WNK1, ASB14, KDM6B, ZNF141, NONOP2, RNMT, RP11-307A17.2, MYCBP2, TAF4B, SRSF12, IGKV3D-7, SEBOX, CBL, AL353662.1, MTRNR2L11, ZNF681, OPRM1, ZNF746, GABRB2, AMD1P4, RP5-1049G16.4, COA1,
MTRNR2L5, OCLM, NUP153, ETV6, COX7CP1, SLC6A16, CTD-2017C7.3, RLF, IGKV3D-20, CEP192, ZNF8, SOD2, NAP1L6P, HOOK3, CTB-20D2.1, DNAJB7, POU2F1, RP11-182I10.1, OR7E115P, PTH2R, ZBTB25, AFTPH, PLEKHA1, AKAP13, EREG,
RBM33, ZHX2, IGKV3-20, DNAJC19P5, AKR1D1, CYP2B7P, TPM4P1, ZC3H12D, SLAIN2, ZNF721, MAS1, KDM3B, KANSL1, ZIK1P1, TP53BP2, EZR, ANKLE2, OR52U1P, RP11-383J24.2, RPL7AP10, EIF2AK3, ZNF284, SERPINB2, GNA13, CBFA2T2,
NUAK2, CTC-454I21.3, SMARCC1, RP11-792A8.3, NCOA6, HTR3B, RAB21, RP11-393I2.2, PHC3, BAZ1A, FAM228B, RP11-44D5.1, USP36, RPL21P8, KAT6B, SHISAL2A, AKAP11, B4GALT1, CRTC3, IGLJ3, AC011742.3, GJB2, SMIM31, AC092933.4, SDK2,
RP3-425C14.6, ITPKB, MGAT4EP, CCDC62, AGO1, ZFP69B, RP11-455G16.1, DCAKD, PAPPA, NIPAL3, UTP25, NSRP1P1, SMG1, CEP89, PSMD10P1, RP11-322D14.1, RP11-2I17.1, ATXN7L1, RPS17P5, SIPA1L3, CTD-2521M24.4, OR7A5, RNF38, MTRNR2L7, TMEM131L,
CHAMP1, ALOX12P2, LRCH3, CFAP206, AL354828.2, TRIM38, AF111168.1, PNLIPP1, MEF2A, SIN3A, RP11-46H11.2, AGO3, MTCO3P21, NPAT, CARINH, AC090154.1, GABRP, RP11-597D13.7, CH17-60O17.11, IGHVII-44-2D, AKR1B15, BICRAL, ABCA1, VWA7, BPTF

Transcription factor: SPEN (spen family transcriptional repressor)
